# Brain-lung-thyroid syndrome

Organism: Homo sapiens
Source: Orphanet rare diseases and associated genes

Brain-lung-thyroid syndrome is a rare disorder characterized by congenital hypothyroidism (CH), infant respiratory distress syndrome (IRDS) and benign hereditary chorea (BHC).

Associated genes (1):
- NKX2-1 (NK2 homeobox 1): disease-causing germline mutation(s), PMID:24129101 PMID:24555207

Identifier: ORPHA:209905
Parent terms: is a Neurodegenerative disease with chorea; is a Rare syndromic intellectual disability without multiple congenital anomalies/dysmorphic syndrome; is a Primary interstitial lung disease specific to childhood due to pulmonary surfactant protein anomalies; is a Syndromic hypothyroidism
